GO term: methotrexate transport
Species: Gallus gallus
Database: Gene Ontology annotations
Description: The directed movement of methotrexate, 4-amino-10-methylformic acid, into, out of or within a cell, or between cells, by means of some agent such as a transporter or pore. Methotrexate is a folic acid analogue and a potent competitive inhibitor of dihydrofolate reductase.
Identifier: GO:0051958
Parent terms: is a dicarboxylic acid transport; is a nitrogen compound transport
Aspect: biological process
Evidence codes: IEA electronic annotation

Genes annotated directly (2):
- SLC19A1 (solute carrier family 19 member 1): involved in, IEA
- SLC46A1 (solute carrier family 46 member 1): involved in, IEA
